Organism: Homo sapiens
Source: GTRD 20.06 (part 3 of 10)
Method: at least one ChIP-seq meta-cluster of the factor in the promoter, -1000 to +100 bp from the transcription start site

Bound genes, continued:
MIR148A, RNU1-6P, POM121C, PRDM6, SUZ12, RALGDS, ENSG00000259669, AP001056.1, SRRM3, PRKAB1, OSER1-DT, FDX1, CYP2C8, NKAPL, LINC01111, MIR4322, PEX5, AC025437.4, ENSG00000259923, ENSG00000267570, TMPRSS7, MROH2A, E4F1, ENSG00000267484, HSF1,
DNAI4, LOC400748, LOC124903567, MACROH2A2, IGDCC3, OR7C1, MAP3K6, PRKCD, EXOSC8, RPL14, DEPTOR, GGNBP2, CCND2, MIR133A1HG, AC099329.1, KTI12, AC116456.1, ENSG00000243766, FAM133GP, KCTD13, NEUROG2, SLITRK5, MIR4730, AC017116.1, PRKCB,
PTCHD4, AC092140.1, ENSG00000216723, AC034102.6, CLN8, SEPTIN1, KCNE1, PIF1, MGAT5B, MDGA1, UBR2, ZNF407-AS1, DNMT3B, SNX10-AS1, AC005280.1, AC079598.1, MYL11, LDAF1, VKORC1L1, FAM171A1, RPL17-C18orf32, LINC01144, CDC37L1, DPY19L2P4, SNORA70G,
IGKV6D-41, ENSG00000260608, ENSG00000278959, OSR2, DNMT3A, FIBIN, CARMIL1, Z97653.1, ELOVL4, FRG1BP, ENSG00000272146, SOCS6, L3MBTL2, ENSG00000233073, LOC124901409, FKTN, ENSG00000233928, ZNF280B, ENSG00000234967, ZNF512B, GPR137, UBA1, ZNF502, ZNF835, CTBS,
NEUROG2-AS1, AC021422.1, ZFYVE19, KIF17, VDR, CMTM6, AP001972.2, SYNGAP1, ENSG00000243295, IGLVI-42, TRDD2, ACTR2, CSNK2A1, AL031848.2, MCPH1, AC092118.2, PCLO, SYNCRIP, NEUROD4, RPL12P12, ENSG00000182057, ZNF395, ENSG00000228532, RPS16P7, SYCP3,
CNIH1, ENSG00000267581, LINC01587, RHBDD3, DNM3, ZBED5, GATA4, SRSF1, AC073263.2, ZNF341-AS1, MIR7157, UBE2E2-DT, KPNA1, ENSG00000257379, ASCC3, HAUS4, NMT2, FZR1, ATP1B3, MIPOL1, LINC02492, AC079610.1, SLC22A17, ENSG00000234678, HOXC4,
SNORD58B, ZFTRAF1, SNX7, ZSCAN1, MAGEE1, ENSG00000261259, ABCD4, C11orf68, HINT3, AC106037.3, ENSG00000202187, SLC25A21-AS1, MIR181A2HG, MED18, AC026471.3, MBTD1, AC008494.3, TSGA10, MRPL49, ENSG00000255182, ENSG00000269588, RPL37, RN7SL494P, TTC1, ZNF524,
KRT86, CTSV, ECHDC2, H2BC12, HTATSF1, ADAMTS7P4, SFRP4, FRA10AC1, YWHAQ, STAP2, AP001619.1, ENSG00000223349, BCLAF1, USP35, ENSG00000260302, TBC1D10B, GTF2F2, MYL4, SYNPO2L, HLTF, MKNK2, AC008667.4, PPP3CA-DT, LRBA, DNMBP,
ENSG00000272259, RN7SL665P, RPS27P30, PIK3R3, PAX3, PAMR1, TMEM220, CYP1B1, TRIM62, BMPR1B, ENSG00000228572, RMDN3, MAST1, COLQ, ENSG00000224806, AGXT, GART, ALDH1A3-AS1, AP005262.2, LDLRAD4-AS3, PPM1F, ENSG00000224816, METTL15, ENPP3, TMEM144,
SERPINA13P, ZNF649, SLC7A7, OXCT1, UBE2Q2P6, LINC02458, C17orf67, SLC38A2, SIRAL2, POU2F3, GFRA3, HRAS, TJP2, C3AR1, SCN2B, FRMD6-AS1, RPA2, TEX22, GPR176, TAFA3, ADH4, ENSG00000282836, MYSM1, BCCIP, ONECUT3,
SRRM2, SLC39A5, RNU6-158P, ENSG00000254871, AL031275.1, BECN2, RNU6-430P, SLC8A1, ZNF865, NECTIN4, DLGAP3, ENSG00000224616, FAM66C, AL109976.1, ZNF496, GPD1, ENSG00000266989, SCML4, ENSG00000229976, AC104777.1, IL20RA, ENSG00000270475, MT-ND4L, AC019254.1, ACOX3,
APBB1, ADPGK-AS1, FAM88B, MIR3934, THAP3, PPP3R1, ENSG00000246250, RPL7AP74, ENSG00000232121, PIP4K2C, NCCRP1, RPS21-DT, TYW5, AC016027.1, RNF145, GPM6A, CCAR2, SYCE1, ZFP64, VANGL1, NUFIP2, DEGS2, ATE1, UBXN2B, ENSG00000260357,
THG1L, AC026740.1, COPB2-DT, ENSG00000257865, LINC01107, LOC101926907, GGCT, TMEM11, AL121944.1, ENSG00000224097, ENSG00000251516, ISG20, ODAPH, ENSG00000280194, ENSG00000203414, DDHD1-DT, ABCB8, SPATS2, AC108488.1, SNORD36B, LINC02410, ENSG00000259238, FZD3, HLX-AS1, DNAH8,
ITGAD, PPIL6, DMBT1L1, KRCC1, TMOD1, AL049569.1, AC008115.3, RPL26L1-AS1, LINC01503, RBPMS, GOT1L1, GINS3, EI24, LOC105372424, ENSG00000244065, TPRG1LP1, ENSG00000279711, AL162384.1, WDTC1, ENSG00000251521, IDO2, ENSG00000267519, MESP1, NOL4L-AS1, ENSG00000172974,
RNA5SP397, ZNF681, ZNF749, KCNC1, CATSPER4, ENSG00000239405, AC092155.1, AL390816.1, PICK1, HMGB3, UBAC1, ACO1, AOC1, HLA-DPB1, AMN, CENPQ, CHMP5, RNA5SP155, POLR2D, APOBEC3C, CHRND, AC011468.5, ENSG00000249352, DCAF13, NKX2-3,
PRR13, PHAX, RNF135, LOC100421465, PDP1, ENSG00000280138, ENSG00000226212, ENSG00000258658, RPS8, SNORA66, PIK3C2B, C5AR1, RPL39, OASL2P, ENSG00000283321, GPR37, ENSG00000278915, TBC1D22A, NNMT, TTC9B, PIP4K2A, MIR3120, SH2D5, ISY1, FARSA-AS1,
AP3S1, KCNK5, LL0XNC01-250H12.3, MIR657, SDHC, ASAH2, MIR607, ING5, EYA2-AS1, RNA5SP463, SMOC1, GBP3, HIRA, PCMTD2, TMEM132D, AL360182.2, TYSND1, ENSG00000248949, MIR4482, TFCP2, ENSG00000205716, EN2, SLC66A1, PHLDA2, LOC102723831,
ENSG00000230558, RN7SL38P, KDELR3, NEK6, ENSG00000227907, ENSG00000229931, HNRNPH3, ADGRG2, MIR3147HG, PTPN9, DOCK4, CD59, WARS2-AS1, MASP2, ENSG00000258230, DCTN3, EIF4A2, PSEN2, LINC01139, MAP2K7, ENSG00000270842, AC134772.1, AC024610.2, ENSG00000258380, PDE1A,
MCF2L2P1, NKAIN1, DPF1, IGHV1-24, MIR3124, NCK2, GSEC, ESS2, LINC01300, LINC00652, CDKL3, POU4F2, RPE, VPS26B, AL158151.3, RSPH3, DDN, DTX3L, CLK3, EDIL3-DT, KRTAP19-3, ENSG00000254973, YARS2, ENSG00000277602, ENSG00000251161,
PREB, TTK, ENSG00000224728, TBPL2, AC011498.2, DUSP26, RPL36A, CCM2L, LOC124909496, H3C6, AC126175.2, ENSG00000273184, PYY, KRT3, ENSG00000267506, HDAC1, NBPF3, CBR1, INCA1, ENSG00000259334, SET, LINC03062, CHEK2P2, ENSG00000213560, ENSG00000237166,
ENSG00000260007, RAB40B, ENSG00000234515, ENSG00000270433, IL17RE, ZNF555, RAVER1, ACYP2, DCTN6-DT, LOC124904411, ZNF605, BSDC1, ST8SIA5-DT, SPNS2, OBI1, CCRL2, AC009486.1, RBM3, MIR130AHG, GNAI2, ARHGAP21, MIR4754, SNORA17A, ENSG00000258815, RFC3,
TESPA1, FGF11, AKAP8L, C1S, ENSG00000226933, MS4A14, PACRGL, ENSG00000270330, RPTOR, ENSG00000258656, DHRS11, SERPINH1, TKTL1, ENSG00000215317, ENSG00000229119, WDR27, ENSG00000231441, ACSM5, YJU2, ZNF879, ENSG00000277967, ENSG00000277142, ENSG00000231170, LCN2, ENSG00000254450,
PDCD4, ZSCAN21, SOCS5P5, CNPY2, TSHZ3, MIR8059, ZNHIT2, CDK5R2, ENSG00000283310, AC233702.7, RNF217-AS1, ALDH18A1, PSMD5, TRAPPC8, ZNF408, PES1, TRG-AS1, ULK4, PDLIM7, ENSG00000228510, RPL39L, ZNF492, AC118344.1, KRT18, AC127496.4,
TAFA5, SERPINA7, ENSG00000232765, UPF3B, HS3ST3A1, CRAT, ADAM10, ENSG00000258754, ITPR1-DT, AC015674.1, ENSG00000280057, ENSG00000254791, PIWIL2, AC116021.1, TEAD3, PEDS1, CELSR3, FA2H, CAMP, LOC124904686, HELLS, ZC3H10, ZNF416, DLGAP2, ZNF264,
TMC2, RPL6P31, VTRNA1-3, GALNT4, SNORD11B, NT5C1B, LINC00261, ASTN1, ENSG00000283084, ENSG00000213453, RBM17, FZD10-AS1, FOXK2, SYT11, DYNLT2, OR2AT2P, ENSG00000266013, ENSG00000251015, SPATC1L, ADGB, UPK1A, ABHD12, ENSG00000257941, TMEM161B-DT, ENSG00000273398,
SAXO3, STBD1, ACOT13, ANKRD49, MIR4252, PEX11B, TRIM34, RAB11FIP4, AC016383.1, ADAMTS13, RNF152, AP001372.1, XK, AC005342.1, LOC112268176, ENSG00000279473, MAB21L4, ENSG00000258620, ENSG00000171714, CALM1P1, MIR378B, PTMS, AL512488.1, NAT2, BPI,
SORL1, RN7SL176P, ENSG00000267395, NCS1, ZNF205, CYP2F1, CCDC91, KRT18P27, CUX1, FBN1-DT, NBPF12, RN7SL266P, PRMT6, SKOR2, RNU6-230P, AC009902.3, PSD2-AS1, AKAIN1, SECISBP2, INTS6L-AS1, ENSG00000242440, NMRK2, IMP4, ZFP82, PRRC2A,
PARG, ZKSCAN8, ACTR5, RAB2B, MRPL30, ENSG00000237263, SECISBP2L, SPAG4, ITIH4, SEPTIN10, LINC01482, SNF8, KIR3DX1, ENSG00000278773, NEK7, FOXN3-AS1, ENSG00000204872, SECTM1, LOC105369167, LRRC10B, CYP2C19, UBE2E1, ROBO4, RPL7, IL17A,
ENSG00000255267, ENSG00000259512, ENSG00000277941, RCN2, GPM6B, PTPN11, RTL8A, RNA5SP372, HIPK1, CSNK1A1L, PORCN, COL9A3, ADGRA3P1, TMEM25, CCDC183-AS1, ENSG00000255166, CPED1, COL6A3, DCTN2, LINC01022, AL121890.5, SASH1, ENSG00000237879, LRRC2-AS1, RN7SL591P,
SLC38A6, RGS16, AC008083.3, RPN2, SLC33A1, LIMS2, GPR160, AC027449.1, SAFB2, LOXL1, RSRC2, AC074032.1, NUTM2B-AS1, MGC12916, ENSG00000236347, LENG1, AC096996.2, NNT, LYPD6, LINC01679, ENSG00000279437, NRSN1, RN7SL771P, RPL7P25, TNKS,
ABCA11P, OXA1L, GAGE10, ZBTB20-AS4, MGST1, AC006116.5, TMEM176B, MIR378A, LINC00365, ENSG00000281741, ENSG00000257360, IGHV5-78, ZNF71, LAMTOR5, FTL, ENSG00000283402, ZNF365, RAB40A, AMHR2, AC023300.1, RPS27A, ENSG00000266707, TLE1-DT, AGT, RNA5SP243,
A1CF, ENSG00000228814, ENSG00000274330, BCL2, ENSG00000259595, ZPBP, STPG3, ENSG00000232046, ADCY10P1, PAFAH1B1, ENSG00000250329, RNA5SP242, CAT, COQ4, MPPE1, PTENP1-AS, TRIM56, GUCA1B, SGK3, CR2, SLC19A2, MIR4449, PRDM15, ENSG00000267561, BBS10,
ENSG00000203761, DUX4L27, EEF1E1, PTPRH, MAL2, ENSG00000255234, C8orf34-AS1, TRIM32, PHF6, TLX1, ICA1L, SLC9A9, DDX53, ENSG00000271443, FLJ30679, NDFIP2, AC005856.1, APH1B, YPEL3-DT, IMPACT, AP005136.3, DPM3, ENSG00000256969, AC006960.2, ENSG00000271889,
EWSAT1, ENSG00000267952, GRN, PIK3R5-DT, PARD6A, ABHD5, DDIT4-AS1, NUP160, CMTR2, ENSG00000218198, BNIP3, ING4, RPS18, ZNF525, PTPRD-AS1, ENSG00000223791, LDOC1, PRDM10, BRICD5, PRDM1, HHEX, NATD1, LPP-AS2, SNORD83B, LZTR1,
ASPHD2, ST7L, WBP1, GRAMD2B, SLC67A2, ENSG00000228485, LINC02983, RAB7B, SLCO4A1, ENSG00000260899, RAD18, ZNF596, MIR576, TRPM6, ENSG00000278026, DIAPH2, PAXIP1-DT, NSD1, IFRD2, SHOC2, LINC00317, PLCXD3, PDCL, UTP3, KAZALD1,
SRP54, TPK1, YTHDC1, NAMPT, VEGFB, MEX3A, ENSG00000229068, MCUR1, RMND5A, UBXN11, FGG, RNU6-1099P, ANAPC7, AC104653.2, MIR4462, ENSG00000260778, PLA2G4C, ENSG00000229251, DDX18, APCDD1L, CLDND2, AC017104.1, ENSG00000201827, KDM1B, ZNF530,
PRR14, ZNF704, ABCC13, SHBG, AC244517.4, PCBP1-AS1, HSD17B2, MCRIP1, STAG3L3, CCSAP, PTPMT1, CYB5A, ENSG00000267332, ENSG00000283663, HSPA1A, MET, CALHM3, NLK, ESX1, CD27-AS1, SPEM1, DDX1, LMO2, ABCC6P2, ENSG00000236505,
ENPP2, ENSG00000256948, ENSG00000259353, ENSG00000273784, AL591222.1, AL512506.1, TTC28, PKNOX1, ENSG00000261084, AL133299.1, RUSC2, MAGI1, TRRAP, CDK7, TMX1, AL355497.2, REM2, ENSG00000255900, RDH5, RPL7AP12, CT45A10, TMEM200A, LOC124905013, CCDC80, AC096649.1,
SAMD8, LOC101060021, LCE1E, MIR1915HG, C19orf12, ENSG00000279362, HACE1, GFOD1, HAND2-AS1, ENSG00000278987, ENSG00000264444, THEM6, TSPAN8, DMXL2, PKIG, GMDS-DT, RAB6A, CNPY4, TIMM17A, ENSG00000268595, ZNF800, CCDC160, RNA5SP379, TMCC3, NPR1,
KCND3, LINC02731, CXorf66, AC073316.1, LINC02735, ENSG00000267779, PLEKHO2, LOC124900256, SRSF4, GIT2, HELZ2, THTPA, TOB1-AS1, ENSG00000268870, RNU6-1197P, ENSG00000236333, ENSG00000271991, MORN1, AC013565.3, USF2, MTX3, ENSG00000237922, APC, ENSG00000283659, RUVBL1-AS1,
ENSG00000266953, ENKD1, AC015660.3, ENO3, TRMT2A, LRFN2, HERPUD2-AS1, ENSG00000231072, ENSG00000253582, KIAA1217, AC025287.2, TOGARAM2, R3HDM2-DT, ENSG00000258011, GTF2H5, UBE2U, FGF16, HSF4, ZNF691-DT, FITM1, SHROOM2, ZNF571, TAF10, RALGPS1, EDIL3,
ENSG00000258728, ENSG00000255299, SRI, CC2D2B, HDHD3, ASB5, DCST2, MIR372, PYROXD2, MIR4756, SLC30A9, CXADR, ANKLE2, ZNG1A, CHAD, WEE2-AS1, GINS4, ENSG00000237499, KGD4, ENSG00000248491, LRP5L, LINC02213, ACSL1, STK3, ENSG00000260806,
CAMSAP1, PCOLCE-AS1, AC034238.2, GNAI3, CEP192P1, LINC02223, IL12B, AC004053.1, AC008738.6, ENSG00000244559, ENSG00000258592, PDLIM5, HFM1, RSL1D1, ENSG00000224963, ENSG00000248408, INTS6L, HCCS-DT, FGF14-IT1, CFAP276, PRDM12, ENSG00000228956, COL6A2, ENSG00000142539, MRPL22,
ENSG00000223986, FRG1CP, ENSG00000223546, AC121757.1, SENP5, ENSG00000273812, KIF9, TAPT1, AGMAT, MLXIP, HOXA10-HOXA9, ENSG00000268107, TPGS1, ENSG00000231793, UBE2V1, UPF1, ENSG00000283396, SLC2A13, GCHFR, SLC46A1, GINM1, EIF3J, ATRX, CEP164, RNVU1-21,
SNHG21, KCNJ15, JPT2, U2SURP-AS1, DORIP1, ENSG00000229946, AC013553.4, COMMD6, TRBV20-1, RNU4-63P, ASTN2, MIR3190, ENSG00000248275, ENSG00000261427, HEXIM2-AS2, FGD5, ENSG00000263366, LINC03064, ENSG00000213763, SMIM20, AC008033.3, DNAAF10, ANKH, NLN, PSMB7,
ENSG00000269110, SLA2, ZCCHC10, IRAG1-AS1, CCDC183, FOLR1, LOC124904535, PURA, RNU6-1187P, LMAN1, LOC124907880, RNF141, MIR4638, ENSG00000271002, EYA2, PCID2, ENSG00000270960, LMAN1L, IRAK4, ENTPD8, ENSG00000238018, RPL9P14, AL590133.1, ENSG00000215878, ENSG00000260411,
PRRX2, ST3GAL5, H2BC6, PPP2R5B, MEAF6, CTXND1, IZUMO2, ARPC5, ENSG00000261832, NDUFC2, USP8, KCNS2, TMEM266-AS1, RAPGEF6, LOC122526780, KIF20A, ANGPTL2, CER1, MON1B, SNX4, S100A2, ENSG00000263958, BTRC, SLC9D1, HMX3,
NUDCD2, AL160408.2, MCF2L, AMN1, NCAN, UNG, CSRP1, NXT2, NFKB1, RFC2, ENSG00000262670, MIR5689HG, MRPL18, DLX3, RPS27AP4, RPS10P1, RNU7-19P, MRTFA, BBS7-DT, SULF2, SERINC5, UBE2A, ZNF780A, MALT1-AS1, ELOBP4,
TTC23, LOC124900383, ZNF773, ENSG00000223804, AL356289.1, AC018730.1, ENSG00000245330, ENSG00000281348, CYP24A1, NECTIN3, TRBJ2-1, TMPO-AS1, FABP3, RNU6-617P, ENC1, CTNND2, SNORD13, UPK2, SH3BP1, MIR4296, TFPI2, AC110769.2, AL513314.1, RIOK1, STYXL1,
AC026785.3, SMYD2, PRELID1, SPACDR, NKX6-1, RSRC1, NIPAL1, H2BC7, ENSG00000229593, SH2D2A, MAP4, THSD1, PIH1D2, PTPRN, BDH1, GLCE, MIR4648, FBXW7, FGF20, ENSG00000269054, ENSG00000218732, ARHGAP20, ENSG00000174403, AP000769.2, RN7SKP7,
TUBG2, ENSG00000255138, SMIM30, C1QTNF3, AC009560.1, ITSN1, RPS6KA5, ENSG00000268295, MYPN, DERA, ENSG00000264245, ATIC, CHRDL1, SERPINE2, ZC3H12D, TBX10, CEP120, MIR4530, SMPD4, ABI3BP, SLITRK3, SLCO5A1, ENSG00000256640, AL359551.1, PHPT1,
ENSG00000274127, SCAANT1, AC011516.1, FLVCR2, ZMYND11, G3BP1, TRIP6, ENSG00000236504, NSUN5, ENSG00000213569, CD3E, LOC100421257, RAB25, TMEM179B, PHC1, PIGA, ENSG00000231362, AL109954.1, SLC25A1P5, AL133232.1, LOC105370947, TANC2, LINC00871, MAPKAPK3, NUTF2,
BCAT1, SEC13, FRMD3-AS1, Z69720.1, AC008663.3, IL7R, CDK2, PRRT4, SPTLC1, SUCLA2, TRAPPC2, JUNB, ENSG00000248238, ITGAE, CDNF, SLC18A3, ENSG00000271022, LCLAT1, IL19, LOC101927269, AC007795.1, TOR4A, HSPB9, C12orf57, COMMD9,
ABR, WDR13, HCCS, ENSG00000258741, CYP2C9, PRR15, BTLA, FASTKD1, PODN, ENSG00000267340, LPIN2, RFX3, EPN3, AC026202.3, ZNF697, ZNF445, GATA6-AS1, DNAAF11, ENSG00000250853, R3HDML-AS1, VPS33B, AFG1L, SPOCK3, PHLDA3, IL9R,
IQCK, ENSG00000265916, ZNF503, ENSG00000262583, DDB2, AL645941.1, AC004917.1, ENSG00000261420, XRCC6, SST, SPRY1, FAM43A, LIMS1, C16orf46, CADPS2, SUGT1P4-STRA6LP, UBA7, PPP3CB, PEX16, SNX2, MFSD1, SYN1, CLN3, SNCAIP-AS3, CYBC1,
UGGT2, ENSG00000213770, RAB22A, AL135787.1, NKILA, PAGE2B, MED1, TMIGD3, ENSG00000272888, ZFTA, CCDC25, EFTUD2, PASK, TMEM86A, AC022034.4, ATF6-DT, TRNT1, ZNF561, SCN9A, ACLY, LEFTY1, SRSF2, MUS81, FRYL, ENSG00000230813,
RPS9, GCSHP2, ENSG00000214204, SEPTIN7P13, CXCL8, ZNF250, EXOSC1, CYBB, IRF5, RPAP3, PRSS12, SEC31A, TMEM67, AC073842.2, ELL2P3, SLC9A2, ENSG00000234426, ODF2-AS1, ATP10D, IFT70B, PRKX, STON1, VAPB, MIR141, EIF1,
CNIH2, ZNF133, RPL23AP12, BCL7B, AL359232.1, AC011473.1, NCKAP5-AS2, PDE4B, NLGN3, SNX10, ENSG00000234353, ENSG00000264031, UGT2B26P, OPHN1, DGKE, AC124067.1, MYADML2, BHMT, CD80, AP005137.2, ENSG00000227540, RETREG3, AC062015.1, AC093520.1, GLT8D2,
UTY, G0S2, DHX29, SLC4A4, MANEA-DT, ENSG00000232249, ENSG00000235088, SRSF12, ENSG00000234142, THAP5, SH3PXD2B, BAZ1A-AS1, HAGLR, GON7, BZW1-AS1, ENSG00000258531, STIM2-AS1, CD34, KCNK1, SNRNP25, AL390195.1, AC009955.4, FOXO4, FLOT1, URB2,
MTLN, FAM187B2P, RAP2B, RNU6-189P, AL450990.1, HSD17B8, NAALADL1, BSCL2, PPOX, LOC102724594, DNAJC22, ACAA1, ENSG00000224157, ZNF473, RN7SL328P, HRC, MSX2, ENSG00000230665, MIR548AQ, ENSG00000257730, BLTP2, AC015813.1, NAA15, AL162412.1, STAT6,
ENSG00000234775, GAMT, NF2, AC106052.1, LY6S-AS1, AC104564.4, ADAM23, ARNT2-DT, TOE1, MGAT3, ENSG00000225173, HMGCR, SHROOM3, CARMIL2, LOC105378933, RPL36, EIF2AP2, AC011731.1, RPL36A-HNRNPH2, ENSG00000225745, BICRAL, MSRA, HAS2, PSAPL1, ENSG00000237876,
KPNA4P1, LINC00620, LOC124902752, TBC1D30, SOS1, SOD2, APOF, WWTR1, NUDCD3, F3, HEATR4, NPEPPSP1, AMZ2P1, MT-RNR1, AC002456.1, TMEM183AP1, SIRT6, AP001652.1, FAR2P2, ENSG00000229947, ENSG00000262651, ENSG00000270313, ENSG00000269737, EFCAB6, FKRP,
POC5, HMGN1P33, ZMYM3, PTPN5, ZFR, ENSG00000237892, JTB-DT, AC009097.4, MYDGF, TMEM150B, RPS27, GIGYF2, CASC18, DYNLT3, ENSG00000249819, MGMT, TMEM217, MBD6, USP18, AC079171.1, RNU6-797P, LRRC4, ENSG00000225413, ENSG00000280340, IGF2BP2-AS1,
ENSG00000246877, SYNGR4, RPL32P3, SRCIN1, ENSG00000144455, ENSG00000258924, TIPE3, ARSD, AC026401.2, RNU1-31P, GALNT9, SINHCAFP3, RPL3P13, RGSL1, FAAP100, PLK3, KNG1, BHLHE40-AS1, WDR5B-DT, FKBP7, AC008840.1, PRMT5, TM7SF3, FNTA, RPRML,
ENSG00000203531, TRAV13-1, LRRC37B, NIT1, LINC00708, ENSG00000280571, RNY4P37, ENSG00000253785, GPSM3, ARPC1AP1, TMEM245, MRPS7, AC079684.1, ENSG00000280265, MEF2D, AP001469.3, AC074138.1, ENSG00000232162, BACC1, LINC02611, PADI1, AC148477.2, SUFU, IER3IP1, MED10,
CAD, AL138916.2, PPP1R15B, KIAA0513, CROT, RNU2-4P, SLC35D1, POLR2E, NRXN3, hsa-mir-423, SLC13A3, PDK3, SCAMP1-AS1, TEX26, AC004854.2, TIFA, MEOX1, ANKIB1, EXOC1L, FOXI2, PPCDC, RNF115, AC105137.2, IMPDH1, LOC124903037,
AL162497.1, ENSG00000261002, DCP2, ERLN, HS3ST1, LGALS9C, KLKB1, MIR4435-2, NSMCE2, CAB39P1, ACAP1, LINC00612, REST, RMI2, AL118522.1, GLG1, HAGHL, ENSG00000223725, MYMK, LOC102724023, MED17, TMEM109-DT, ZNF526, ENSG00000230882, LOC391713,
AP005264.1, SKP2, RNA5SP471, ENSG00000267153, LYN, RGS2, AC099811.5, GCAWKR, RGS7BP, AC092069.1, TAF6L, DDX60, LINC02965, POTEF, NFE4, ENSG00000279271, KDM4B, ZNF475, IGBP1C, MAPK4, HNRNPA0, ARF3, SPMIP5, RBM41, TRAPPC2L,
CHST14, SETX, PYGO1, LHB, ENSG00000258675, SDHAF3, LINC00158, AC005828.4, POU4F1, ENSG00000238249, PARP11, BATF3, TRIM3, CCDC88B, AARS2, MIR4297, PITX1-AS1, AC119396.1, ASB7, RDH11, SLC10A4, ENSG00000276609, PACRG-AS2, ENSG00000234692, CPSF4L,
SLC39A2, ACAA2, NDUFA3P6, WASHC2FP, FAM3A, CZIB-DT, ENSG00000230769, H1-2, ENSG00000224856, NEK8, RNF216, MGME1, RNF8, B3GNTL1P2, CABYR, COX6B1, POU3F2, ISCA1, PLEKHA1, ENSG00000228274, RNU6-813P, ENSG00000236277, SRPK2, ENSG00000236478, LOC124904613,
ERRFI1, AGAP1, LMO3, GBP2, AC090952.2, PCSK6-AS1, ENSG00000229020, NRARP, NPHP4, TTC23L-AS1, ENSG00000215909, SYT7, ENSG00000259900, TAPT1-AS1, QKI, RPS21, ENSG00000259433, GOT1, LINC02372, ENSG00000233264, DYNC1LI2-DT, SPINK9, MIR425, RPL21P18, ENSG00000267191,
YWHAG, ORC2, ENSG00000258829, RBM15, ZNF286B, HS3ST5, DCPH1, BRD7, ENSG00000256262, AC034206.1, ENSG00000278983, NSRP1, VTA1, STT3A-AS1, BCL3, ENSG00000226912, KLF14, ZDHHC13, CRYGD, ZDHHC1P1, LARGE2, NDUFS7, PDGFD, ENSG00000241103, DDX5,
DIS3, RBL1, ABHD6, RNU7-1, MRPL44, CR1L, ENSG00000215464, ID2-AS1, LOC100288073, MARK2, BBS4, MRFAP1L1, APCDD1, DEGS1, SSR4P1, WASF2, VGF, FLVCR1-DT, HIPK1-AS1, AFAP1L1, DNAAF5, SSBL5P, ELMOD3, AKT1, MESD,
SLA, STK11IP, ENSG00000224366, ENSG00000259755, SRGAP2, ORC6, GPR153, MEIOB, LINC00216, LRRC26, ENSG00000280400, MIR7153, CCL3-AS1, HACD2, SEC16A, LINC01376, POM121L2, KF456478.1, ENSG00000250244, ENSG00000277524, CELF2, IGHV7-27, BCRP7, PPEF1, BPNT2,
AC008991.1, ANXA3, MIR3154, AC027307.1, MTMR1, ZBBX, CRTC3-AS1, RND2, POLR2J2, CACNG2, PLS3-AS1, ENSG00000276991, ENSG00000269026, LINC01500, ZBED3-AS1, SCTR, UQCRBP2, LOC107984399, WSB2, ENSG00000280022, AAMDC, ITGA6, ENSG00000269921, CYP2W1, VPS13C,
UNKL-AS1, SSC4D, HOXA11, LHX2, FOXP4, RN7SL32P, CARD6, BCAS3, AC114489.1, HDAC10, GRB7, SLC4A1, EML1, CCER1, ENSG00000257252, ZSCAN29, POFUT1, AC096536.2, PAGE3, LOC100420879, SSTR1, HERC2P2, SH3GLB1, MMAB, LINC02172,
RIC8A, ENSG00000234026, DGCR6L, CARD16, POMGNT1, UBOX5, AL133492.1, DDX28, NTMT2, LAMP5-AS1, GPATCH11, MINDY2-DT, ENSG00000224043, SAMD9L, RPL21P117, LOC100421868, RNA5SP152, GIGYF1, PLLP, ENSG00000232970, UBTD1, LINC02128, ANKRD45, ENSG00000259130, ZPLD2P,
RPL13AP22, KDSR-DT, ENSG00000275130, ABHD16A, LOC124907725, AFF1, AC135050.4, RNY1P11, UROC1, FYTTD1, SLIRP, ENSG00000268163, PPP2R3C, ENSG00000281126, IL16, TMEM254, RPS12, CASD1, ENSG00000252461, AC067969.2, AVPR1B-DT, SPATA20, FETUB, MSANTD2-AS1, PLBD2,
RAD51AP1, LINC00547, CPD, SATB1, AL662797.1, MED24, JDP2, FGL1, ATG16L1, PELP1-DT, RNU4-40P, ECI2-DT, ENSG00000279093, GLDC, AC010320.1, C6orf141, ASB6, HDAC4, RNU6-653P, AC092535.4, PTCD2, SLC6A6, GLDN, AC026688.2, ENSG00000281010,
ENSG00000249112, NCEH1, ENSG00000260103, ENSG00000158169, MBD1, H2AC10P, DACH1, AP1S1, ARC, TGIF1, LMLN, AL442128.2, MIR6752, SSPN, AC073896.4, RUFY3, ENSG00000250715, FNIP1, ENSG00000264488, NTAN1P2, THNSL1, SERINC1, HSDL2, HM13, AC006450.2,
DEPDC5, ENSG00000237945, ENSG00000260851, TMT1B, AL020997.2, ENSG00000271578, GRM3, UBE2M, AL118505.1, AC104640.1, PELI2, SLC17A8, MAP7D3, HMBOX1, DBNDD2, ENSG00000279725, TEX38, NR1H2, AD000671.3, TRBV29-1, CNN1, MIR4503, AGBL3, MMGT1, TTC9-DT,
DERL3, NR4A3, STAU1, ARHGAP12, LHX1-DT, HCG22, RUNDC3B, AL450468.2, MIR596, ENSG00000184220, SCAF11, FAM184A, BIK, ZNF213, RAD51, CLECL1P, MCIDAS, GCDH, AC079793.1, SMIM13, SNORD118, TBPL1, LINC02104, PITRM1, ENSG00000268133,
KIF18A, LOC105371083, RHBDD2, LINC01779, MIR3196, CNOT2, NPHP3-AS1, AP006623.1, CYP2J2, GDAP1, LINC02029, ACTG1P14, ENSG00000229988, IGSF1, R3HDML, SCD5, G6PC3, TCL1A, GPRIN1, RNY4P30, ADARB2-AS1, KIAA0319L, AC051619.7, ENSG00000259215, ENSG00000251184,
NAV2, BLOC1S2, KIRREL3, CDKL1, ENSG00000253618, ENSG00000258790, TMX3, STPG1, AC134043.2, HNRNPA1P57, TMSB4XP4, ENSG00000228816, ENSG00000235811, NACA4P, FAABTP, ENSG00000248101, ENSG00000238287, RENBP, ENSG00000267245, ENSG00000248050, GATD1, CERCAM, RUFY1, LINC00945, STAC,
MTX1, SNORD34, ENSG00000224604, PI4K2A, PITX1, AL031705.1, CRNKL1, ENSG00000230886, HDGFL2, AL022157.1, D21S2088E, AC078850.2, AC068418.1, SLC2A12, LOC105372558, SUPT4H1, EFCAB9, LINC01398, EXOSC10, TGFBRAP1, DUTP4, LINC00301, CMC1, AL450992.1, AC007250.1,
MVB12B, U62631.1, ENSG00000258507, SHISA7, GPR35, B4GALNT2, SLC38A10, RNASE13, ACTG1, H2BC10, ENSG00000240429, SPECC1, MS4A13, SLC16A7, RABGAP1, ENSG00000228265, RRAGD, BLTP3B-DT, APRT, ELSPBP1, RBKS, MIR6860, RPS26, POGK, YDJC,
ULBP3, ENSG00000267002, ENSG00000231086, KCTD21-AS1, NDUFB7, RMC1, NDUFA9, MIR6815, USP2, CHST11, TRAIP, CD164, AC243773.1, HDAC5, SSBP3, ENSG00000267348, ITGB1BP2, CBX3P2, PPP1R16B, SMIM2-AS1, DBX1, LINC01090, LMBRD1, PRAF2, CYP2D6,
ENSG00000224620, CIMAP1C, ENSG00000253549, ENSG00000260927, SMG7, GAS7, FZD7, WNT11, SLC35E1, NAMPT-AS1, DGCR8, ENSG00000258018, H2AC13, CFHR4, RNU6-601P, ETFRF1, ACOT11, PRUNE2, SOWAHC, AC006547.2, PAPPA, ARK2N, FTLP8, JADE3, CPLANE2,
PNMA6F, ATF1, MIR193A, RNA5SP493, ENSG00000223669, DDX43, BTBD7, PSMC1, IRS4, NR2C1, ME1, TEX12, ENSG00000249307, ENSG00000260803, MIR4279, IGSF10, TGFBR3L, RMDN1, CNN2, THUMPD2, PRKAR2B, ENSG00000244167, MRPS33, ENSG00000248587, PDAP1,
ZNF585A, SNX31, ENSG00000238344, KCNJ3, RNU6-1177P, RNASE1, LINC01524, LTBP4, MNDA, AC005757.1, MKRN7P, ATP8B3, ENSG00000275163, TRBV5-1, KIF26B-AS1, APOC3, SMG1P3, ENSG00000270069, AC022150.2, SOX5, ENSG00000257582, DNM2, ENSG00000235371, LAG3, SMG1P1,
CFB, ENSG00000259235, ENSG00000206145, RPL29, USP9X, PIERCE1, STAU2, ENSG00000233203, ARHGAP31, FAT2, ADAR, TMEM255A, SENP2, ABHD2, WT1, NR2C2AP, SF3B2, TVP23C-CDRT4, SPATA18, ENSG00000224094, SNX30-DT, TEX9, TTC7A, LIFR-AS1, SPECC1L,
ENSG00000279095, AK6, NCAM2, KRT36, ENSG00000242687, DDB1, LINC02945, TRARG1, LINC00339, MIR7850, CDC34, MRPS21, AC254629.1, ZBTB43, PTGIS, OR10S1, GSTA9P, MLLT10, ZNF513, AL353708.3, MAP3K10, AL513327.1, LPGAT1-AS1, A2M, TASOR,
AL355303.1, ADGRE5, FAM86JP, AC092634.4, DEFA11P, MSL2, TTLL1, NTF4, TRAPPC9, ENSG00000224836, AC068880.2, AC064805.1, MMS19, WNT7B, ENSG00000263146, NUDT11, MPO, AC012313.7, LINC02901, USP30, RNA5SP492, PTPRD, EXO5, MSGN1, CD63-AS1,
DOK3, ENSG00000233246, ANKRD13A, LINC01140, CSPG4, ENSG00000237864, ENSG00000275038, ATP6V1G2-DDX39B, LAT, AC090115.1, ENSG00000256159, AC005823.2, TSPEAR, CNKSR3, FDXACB1, PSMD12P1, SNRNP35, AC005519.1, AC024267.6, ENSG00000225816, LINC01609, ENSG00000261886, RPL37P9, AC104411.1, CSTF3-DT,
CHMP4C, AADAT, ACTA2-AS1, ENSG00000223896, PRH2, NAGPA, GARIN1B, RAPGEF1, ENSG00000249743, GUCD1, ENSG00000271482, PIDD1, LOC124905258, DENND10, PCSK5, ENSG00000260000, AC245519.2, TAS1R3, TMEM106C, GAPDHP16, SEPTIN7P1, SGTA, PDIA2, ENSG00000249141, ENSG00000250344,
LGI4, SNX14, FAM8A1, DDX51, MCCC2, BICRA, DDX23, LRRC42, PPP1R17, ZC3HAV1L, AC090409.1, ANKRD33B, ARFGEF3, STIMATE, G2E3-AS1, PCNT, ACADL, PRELID3A, TMEM41B, AL162311.3, ENSG00000233098, CRADD, EPCIP-AS1, DPH3, MAST2,
AC131235.3, AC023794.6, MIR574, LOC124904917, BEND4, AL160271.2, SLC25A51, DZIP3, SNORA7A, HPAT5, VKORC1, TMBIM4, GDE1, CPAP, LOC100420775, SRSF5, LINC01020, LINC02764, ENSG00000226522, ENSG00000258290, FXYD2, TSTD2, ENSG00000261864, PLEC, TK1,
RNU7-124P, AC004522.3, CDC73, SARM1, ENSG00000256206, ANKAR, GTPBP8, TRIM39, RIOK3, DRG2, ENSG00000280129, B2M, KCNH8, ELP4, ZNF778-DT, RARA-AS1, H3P33, PPL, PSD2, RN7SL435P, ZNF813, HSPA1L, CD96, ENSG00000256566, LINC01255,
AC090983.1, TMEM140, ENSG00000271495, INO80D, IL23R, ENSG00000236018, ACOT1, NBPF9, ZKSCAN7, ENSG00000283251, MT2A, SNORA8, ENSG00000258556, MRPS31, LINC02552, ENSG00000279253, DLAT, CKAP2-DT, TMEM232, ENSG00000224260, TRBV2, UQCRC1, GPR26, WIPF3, LOC124900916,
USP31, FTHL18P, AIPL1, GALK2, PPP3CB-AS1, HCN3, AC135371.1, MIR4779, MEGF10, WASL, ASTILCS, POP1, SPTAN1, RFKP3, TIMCC, SMOC2, AGXT2, ENSG00000240489, AC099518.6, ENSG00000267179, ARHGEF2, SYMPK, PRECSIT, MIR1284, MARCHF10,
ASB1, RPL35A, PTK7, PLXNC1, AKAP2, RWDD3-DT, HS2ST1, TRIM44, GUSBP2, ATP5PDP1, AC108102.1, ZNF160, SUPT6H, CYP51A1-AS1, AL162595.2, LINC03078, SYNE3, TNPO3, ENSG00000257687, MRPS6, MCAT, ANKZF1, BCL6, FAM110C, VLDLR-AS1,
MAGEC1, MVK, CHTOP, ZNF519, ICAM5, MYH11, CD63, RPE65, ENSG00000266050, PYHIN1, RBBP9, ENSG00000253105, SLC9A6, NASP, RPS20P29, ENSG00000272931, EIF2S3B, RNA5SP257, PMFBP1, MTPN, ANK2, SNORD38B, RSPH14, MND1, ADAMTS4,
AC100788.1, CCDC148, SNORA13, ENSG00000258285, RPL23AP61, ENSG00000235238, PARPBP, PCGF3-AS1, AC012150.1, LINC02482, CCNO, TEAD1, NT5C2, ADRB1, AC011498.1, AC022613.2, PGM2, ARRB1, EPB41L4A-DT, GTF3C5, POU6F2, ZFP1, ENSG00000243404, ANGPT4, IFFO1,
AC067930.1, RLIM, DSG1-AS1, FMNL1, AC011461.1, PKNOX2-DT, ZNF542P, VCPKMT, KLHL40, TNNT1, RANBP3, LIX1, WNK3, CRYGB, ENSG00000230140, POU2AF3, AL137779.1, AL035420.1, ENSG00000255471, LINC01605, TMEM121, SFT2D1, MIR941-1, AVL9, DNAJC18,
ACVR1C, ENSG00000280338, SCAMP2, ENSG00000234784, TMEM91, H2AC8, ENSG00000227946, PSME3IP1, SAMD9, SARS1, TFR2, SLC16A9, SNORA64, ENSG00000268889, PFAS, RNU6-789P, ZCCHC9, TMEM237, C6orf132, MT-CO3, ENSG00000245156, RNU6-975P, LINC01567, GLYATL2, IGLVIV-65,
ENSG00000178734, AC004754.1, AC020931.1, H3-3B, TMEM183BP, TMEM70, COL8A1, HIVEP1, B3GNT2, RBM11P1, FBXL16, AC012485.1, EFCAB7, LOC101928782, ENSG00000270411, ATL2, PCDHGB6, AC024451.4, WNK1, LNCATV, METTL2B, RPSAP2, FOXP4-AS1, RIPOR3, NOTCH2P1,
ENSG00000255663, ENSG00000228804, GUSB, RAB2A, AC127537.1, ACVR1B, RNU6-117P, ENSG00000233111, ENSG00000272772, JARID2, CLEC16A, LINC01016, HSPA5P1, CNR2, CABP7, ENSG00000269107, ZNF649-AS1, TOX, ENSG00000274051, SPTLC3, UBE2G2, MBD5, CREB3L3, AC018766.1, AFG3L2,
SEZ6, PABIR3, APLF, KIF21A, MCM4, TRIM17, GPRC5C, AL356133.2, GRIP2, CHN1, ENSG00000245261, RUFY4, LAMB2, ENSG00000267063, ENSG00000231711, AP000997.2, ENSG00000264300, IKZF3, H2AC2P, RFX1, P2RX1, SAA2, ENSG00000271918, SRC, ENDOU,
LINC00921, METTL5, AC009118.2, ENSG00000234592, HSD17B6, AC010973.2, ENSG00000279930, GPR157, CDKAL1, DNAAF1, CCZ1B, PGAP4, ENSG00000228966, COX6C, LINC02569, RAE1, RHOB, OTOAP1, NUP93, PHETA2, SPARC, SRSF6, ENSG00000234336, GPC1, PRRT3-AS1,
TSPAN31, CCZ1P1, PRR5L, APOLTP, ATP10B, MTMR7, SS18L1, TM4SF19-AS1, GBA2, CEP44, DHX16, ARL17A, ENSG00000248538, BTN3A1, ZNF543, COPS9, LUZP4, ELOVL3, ENSG00000229782, LOC105371296, GEMIN6, LACTB2-AS1, GLUL, PMVK, ENSG00000280110

Factor: YY1 (YY1 transcription factor)
